# SHP2 signaling

Organism: Rattus norvegicus
Source: NCI-Nature Pathway Interaction Database, Enrichment Map gene sets
Note: members projected from human orthologs

Genes (54):
Afdn, Angpt1, Arhgap35, Bdnf, Egf, Egfr, Frs2, Frs3, Gab1, Gab2, Gnai1, Gnai3, Grb2, Hras, Ifng, Ifngr1, Igf1, Igf1r, Il2, Il2ra, Il2rg, Il6, Il6r, Il6st, Irs1,
Jak1, Jak2, Jak3, Kras, Lck, Lmo4, Map2k1, Map2k2, Ngf, Nos3, Nras, Ntf3, Ntf4, Ntrk1, Ntrk2, Ntrk3, Pdgfb, Pdgfrb, Pik3r1, Prkaca, Ptpn11, Raf1, Rhoa, Sdc2, Shc1,
Sos1, Stat1, Tek, Vegfa
